# MAPK12 (mitogen-activated protein kinase 12)

Organism: Homo sapiens
Source: KEA3, STRING.bind library
Content: physical partners from STRING

Interacting proteins (64):
CDH4, HRAS, PRTG, PTPDC1, SNTB1, NRAS, MEF2B, MAPKAPK2, JUN, MAPK15, DLG2, CDC14B, PPP2CB, MEF2A, ARAF, LRRK2, MAP2K1, RAC2, BNIP2, CDKN3, IGDCC4, CTNNA1, CDH15, PPP2CA, CDC14A,
CDC42, MEF2D, KRAS, ABL1, CDON, MEF2C, CDK12, A1BG-AS1, DUSP23, LRRK1, RAP1A, RRAS2, PRP4K, MAPKAPK3, MAPKAPK5, RAC1, SNTA1, CDK13, CTNNA2, CDH2, MAPK8IP3, CTNNB1, MAP2K5, SPAG9, PEA15,
OBSCN, MAP2K3, MAP2K6, DLG1, RAC3, TRIO, RAF1, ITGB2, LAMTOR3, RAP1B, MAP2K2, SDK2, BRAF, SPEG
